microRNA set: negative regulation of excitatory postsynaptic potential
Species: Homo sapiens
Database: miEAA, miRPathDB GO Biological process mature

microRNAs (4):
hsa-miR-152-3p, hsa-miR-200c-3p, hsa-miR-205-5p, hsa-miR-429
